Curated Gene Ontology annotations of one organism
Evidence codes: IPI physical interaction

protein binding (molecular function, GO:0005515)
- EBA-175 (Duffy-antigen binding domain-containing protein): enables, IPI with UniProtKB:P02724 PMID:24297912

Organism: Plasmodium sp. chimpanzee clade C3
